mitochondrial [4Fe-4S] assembly complex
Gallus gallus, Gene Ontology annotations

A protein complex capable of condensing two 2Fe-2S clusters into one 4Fe-4S center in mitochondria. In S. cerevisiae, it consists of Isa1 and Isa2. In humans it consists of ISCA1 and ISCA2. Additional proteins may be present.

Identifier: GO:0120510
Synonyms: ISA complex
Parent terms: is a mitochondrial protein-containing complex; is a iron-sulfur cluster assembly complex
Aspect: cellular component
Evidence codes: IEA electronic annotation

Genes annotated directly (1):
- ISCA2 (iron-sulfur cluster assembly 2): part of, IEA
